Organism: Bos taurus
Source: Gene Ontology annotations
Aspect: biological process
Evidence codes: IEA electronic annotation

Genes annotated directly (1):
- LEF1 (lymphoid enhancer binding factor 1): involved in, IEA

GO term: positive regulation of cell proliferation in bone marrow
A process that activates or increases the frequency, rate or extent of cell proliferation in the bone marrow.
Identifier: GO:0071864
Synonyms: positive regulation of bone marrow cell proliferation; up regulation of cell proliferation in bone marrow; up-regulation of cell proliferation in bone marrow; upregulation of cell proliferation in bone marrow
Parent terms: is a positive regulation of cell population proliferation; is a regulation of cell proliferation in bone marrow
Regulates: positively regulates cell proliferation in bone marrow
